Organism: Danio rerio
Source: Gene Ontology annotations
Aspect: biological process
Evidence codes: IBA biological aspect of ancestor; IDA direct assay; IEA electronic annotation; ISS sequence or structural similarity

Genes annotated directly (7):
- adamts13 (ADAM metallopeptidase with thrombospondin type 1 motif, 13): involved in, IDA (has input vwf) PMID:31753928; IEA; IBA
- he1.2 (hatching enzyme 1, tandem dupliate 2): acts upstream of or within, IDA PMID:19021768 | involved in, IDA PMID:20727360; IEA
- pitrm1 (pitrilysin metallopeptidase 1): involved in, IEA; ISS
- sprtn (SprT-like N-terminal domain): involved in, ISS
- svbp (small vasohibin binding protein): involved in, ISS
- tll1 (tolloid-like 1): acts upstream of or within, IDA PMID:16518392; IDA PMID:9395394 | involved in, IEA
- ufsp2 (ufm1-specific peptidase 2): involved in, ISS; IBA

Genes annotated directly: involved in, IEA (245):
ace, ace2, adam10a, adam10b, adam11, adam12a, adam12b, adam17a, adam17b, adam19b, adam23a, adamts12, adamts15b, adamts16, adamts17, adamts2a, adamts2b, adamts3, adamts9, adgb, aebp1a, aebp1b, afg3l1, agbl1, agbl2,
agbl4, agbl5, agtpbp1, ahcy, ank2b, anpepa, anpepla, apeh1, apeh2, aph1b, bace2, bmp1b, c1s.2, c6ast3, capn10, capn1a, capn2l, capn3a, casp10, casp17, casp20, casp22, casp3b, casp6b.1, casp6b.2,
casp7, casp9, caspa, caspb, caspbl, cfb, cfi, cflara, cirop, corin, cpda, cpdb, cpxm1a, cpxm1b, cpxm2, cpz, cts12, ctsbb, ctsl.1, ctsla, ctslb, ctslb.4, ctso, ctss1, ctss2.2,
dpep1, dpep2, dpp10, dpp6a, dpp6b, dpp7, ece1, ece2b, ecel1, enpep, ermp1, espl1, f2, f7i, f7l, fap, furinb, gzm3, gzm3.2, gzm3.3, gzm3.4, gzma, gzmk, hce2l1, hce2l2,
he1.1, hgfa, hgfac, hp, hpn, htra2-15, htra2-3, htra2-6, htra2-8, htra3b, immp1l, immp2l, irbpl, kel, lmln, lnpep, lonp1, lonp2, malt1, malt3, masp1, masp2, mbtps1, mep1ba, mep1bb,
metap1, metap1d, metap2a, mipepa, mipepb, mmel1, mmp11a, mmp11b, mmp13a.1, mmp13a.2, mmp13b, mmp15a, mmp15b, mmp16a, mmp16b, mmp17a, mmp17b, mmp19, mmp20a, mmp20b, mmp21, mmp23ba, mmp24, mmp25a, mmp25b,
mmp28, nln, npsn, oma1, ovch1, pamr1a, pamr1b, pcsk5a, pcsk5b, pcsk6, pcsk7, pcsk9, pgpep1l, phex, plat, prcp, prepl, prss12, prss23, prss59, prss59.2, scrn2, scrn3, senp1, senp2,
senp3a, senp3b, senp5, senp6a, senp6b, senp7b, senp8, si:ch1073-280e3.1, si:ch1073-396h14.1, si:ch211-122f10.4, si:ch211-202f3.4, si:ch211-212d10.1, si:ch211-51a6.2, si:ch73-127m5.1, si:dkey-100n23.3, si:dkey-112g5.14, si:dkey-19b23.12, si:dkey-21e2.10, si:dkey-21e2.11, si:dkey-21e2.13, si:dkey-21e2.14, si:dkey-21e2.4, si:dkey-21e2.7, si:dkey-239j18.2, si:dkey-239j18.3,
si:dkey-269i1.4, si:dkey-32n7.7, si:dkey-33m11.7, si:dkey-33m11.8, si:dkey-3n22.9, si:dkey-69o16.5, si:dkey-78l4.1, si:dkey-78l4.10, si:dkey-78l4.2, si:dkey-78l4.4, si:dkey-78l4.5, si:dkey-78l4.6, si:dkey-78l4.7, si:dkey-78l4.8, si:dkey-9p24.5, si:dkeyp-50d11.2, si:dkeyp-93a5.3, spg7, st14, st14a, swift, thop1, tmprss13a, tmprss13b, tmprss15,
tmprss3a, tmprss3b, tmprss4a, tmprss4b, tmprss5, tmprss6, tmprss7, tmprss9, tpp2, tysnd1, wu:fb58h05, wu:fb59b08, wu:fc27b11, xpnpep1, yme1l1a, zgc:100868, zgc:110239, zgc:123217, zgc:123295, zgc:153968

Genes annotated directly: involved in, IEA; IBA (67):
adam15, adam19a, adam22, adam23b, adam8b, adamts1, adamts10, adamts14, adamts15a, adamts18, adamts6, adamts7, adamts8a, anpeplb, capn12, capn15, capn1b, capn3b, capn5b, capn8, cela1.1, cela1.2, cela1.3, cpa2, cpa6,
cpb1, cpb2, cpo, ddi2, dnpep, dpp9, ela2, ela3l, erap1a, erap1b, f10, f9bl, habp2, htra1a, htra1b, htra2-10, htra2-7, htra4, ide, lap3, npepps, nrd1a, nrd1b, plg, procb,
proza, prozb, rnpepl1, si:ch211-202f3.3, si:dkey-10b15.8, si:dkey-16l2.17, si:dkey-238d18.3, si:dkey-33c12.12, si:dkey-84o3.7, tpp1, trhde.1, trhde.2, yme1l1b, zgc:163079, zgc:171509, zgc:171592, zmp:0000001088

Genes annotated directly: involved in, IBA (4):
- cndp1 (carnosine dipeptidase 1)
- cndp2 (carnosine dipeptidase 2)
- pappa2 (pappalysin 2)
- pappab (pregnancy-associated plasma protein A, pappalysin 1b)

Further genes annotated to more specific terms (20):
- psen1 (presenilin 1)
- myrf (myelin regulatory factor)
- adgrv1 (adhesion G protein-coupled receptor V1)
- hm13 (histocompatibility (minor) 13)
- myrfl (myelin regulatory factor like)
- rce1b (Ras converting CAAX endopeptidase 1b)
- psen2 (presenilin 2)
- rce1a (Ras converting CAAX endopeptidase 1a)
- shha (sonic hedgehog signaling molecule a)
- parla (presenilin associated, rhomboid-like a)
- shhb (sonic hedgehog signaling molecule b)
- pisd (phosphatidylserine decarboxylase)
- sppl2b (signal peptide peptidase like 2B)
- ihhb (Indian hedgehog signaling molecule b)
- atg4b (autophagy related 4B, cysteine peptidase)
- pcsk1nl (proprotein convertase subtilisin/kexin type 1 inhibitor, like)
- atg4da (autophagy related 4D, cysteine peptidase a)
- actmap (actin maturation protease)
- rbmx (RNA binding motif protein X-linked)
- atp23 (ATP23 metallopeptidase and ATP synthase assembly factor homolog)

GO term: proteolysis
The hydrolysis of proteins into smaller polypeptides and/or amino acids by cleavage of their peptide bonds.
Identifier: GO:0006508
Synonyms: peptidolysis
Parent terms: is a protein metabolic process
Child terms with annotated genes: protein processing (48); membrane protein proteolysis (11); self proteolysis (2)
